Organism: Mus musculus (genes given as human orthologs)
Source: Harmonizome dataset Allen Brain Atlas Adult Mouse Brain Tissue Gene Expression Profiles
Set type: tissue
Association: gene-tissue associations by differential expression of gene across tissues
Measurement: gene expression by in situ hybridization

High expression (1135):
RANGAP1, KLC1, DLAT, SLC8A3, SERINC3, CAMK2D, LDLRAP1, STXBP1, INA, C1orf74, MGAT5, C10orf88, IRX2, TNFRSF21, VDAC1, MARK4, FABP3, GMPPA, ACSL6, SNAP91, AGAP3, PSMD2, GFOD1, NOP56, CHRM2,
COX6B1, RAB30, SLC28A3, SYN1, ZYX, ZNF385A, TSFM, TRAPPC2, GOT1, EPHB3, LONP2, DNAJB13, SPOCK2, NDUFB8, HSPA4, OSBPL6, TFRC, ACAT1, C9orf50, PGAM1, CDH23, PPP2R1A, CABP7, CD53, SPMIP9,
NFAT5, SIPA1L2, MYOM3, DRAM1, SLC20A1, SECTM1, SLC30A4, ETV6, KANK4, MFSD6, CDH7, UBQLN1, ARHGEF6, HGSNAT, GLP1R, NAPG, FGFR1, STK11IP, HLF, PDCD1, IQSEC1, TRIM63, CYTH1, AP2S1, ENAH,
TMEM65, HTT, FKBP3, TMCC2, MTBP, VPS37C, VPS37A, MCM2, NDUFV3, NAA15, POLR2A, KHSRP, PANX2, AP1G1, COL27A1, SLC23A2, ZFP36, UBE2V1, TCF19, RGS6, CASP2, OR13C8, IQSEC3, BAZ2A, RNF41,
STX8, EMILIN2, SLC30A10, KRTCAP2, TRIM8, XIAP, TMED4, PLG, KLHL32, PKNOX1, ARHGAP35, APLNR, PHLDA1, SLC25A22, LMNA, COX10, EIF4G3, C11orf87, TRPM7, TANC1, ETNK1, ATP5MC3, SEMA3E, CDYL2, TSLIG3C,
TTC14, TSPAN7, RNPS1, CDC42BPG, NOC2L, METTL6, COX14, BIRC6, PLEK2, ZNF764, IRF9, RNF115, PGLYRP2, GBP4, HSD17B2, RFC3, ABLIM2, OLFM1, UBA3, TAGLN3, ABHD6, CLEC4M, ZC3H12D, YTHDF2, MED27,
ANTXR2, SHCBP1, TOP3B, ABHD16A, C1GALT1, CDAN1, AZIN1, RTN2, WDR74, CCNH, ETHE1, NHERF2, UPK1B, UBE2D1, BBLN, CIZ1, TOR1AIP2, PCDHB16, GCFC2, TAF13, H2AZ1, BBOX1, ISY1-RAB43, FIBIN, RYR2,
ANKRD33, PCMTD1, IMPG1, PCDHB14, HECTD2, PIP4P1, REPS1, SMG5, LAMA1, PRELID3B, YWHAZ, NKAIN1, ADAMTSL3, SCG3, ATP11B, MRPS18B, DENR, GPR137, FGF19, CTNS, SCN11A, ST3GAL1, ABHD11, APBA1, FASTKD4,
MGARP, IDNK, KCNC4, ELMO3, ITGB5, MRPL4, FBXO32, GLCCI1, SLC7A6OS, GGPS1, SLC36A4, VARS1, HDX, TCF12, PPCDC, PPCS, RASGRF1, SCNN1G, PATZ1, TMC6, AHNAK, ZSWIM2, ZFYVE19, BAX, ACRBP,
ZNF385B, MOGAT1, NUP210, ESRRG, NDUFB9, PPP4C, BPIFB1, TMCO4, APOBEC3B, ELOF1, RSAD1, KGD4, RABAC1, GALNT1, PAICS, TFPI, EFNB1, RPF1, CRTAC1, STRIP1, CENPQ, KERA, NRSN1, TMT1B, SDF4,
OSTN, RYK, EIF2S2, ATP8B2, SCN10A, CLDN8, GRM8, MKLN1, GPR132, RLN1, GGNBP2, GGCT, PPP1R3C, BRCA2, SF3A1, BAK1, CNIH1, VPS11, PARP14, CLDN12, HIP1R, ZNF397, CATSPERG, MTF2, PURB,
BRMS1L, ANKRD11, SYTL4, SEC16B, TXNDC9, IL11RA, SPTLC3, NEUROD4, SYT13, ABCA7, AQR, LBX1, ME2, MASTL, SPOCK1, MYL6B, CRIP3, GLE1, SPP1, AMFR, PLAAT1, MYO1C, GPX6, STEAP3, CETN3,
ITFG2, CLRN3, UQCRC1, CSDC2, MYL12B, RABEPK, EIF3H, MSH6, BTN1A1, AKR1D1, ANLN, USP15, TAS2R7, VSTM4, ACTR2, ATP8A2, ZNF260, COPE, CD99L2, FLVCR2, IL17RC, CACNG1, GLS, ENKD1, ADRA2A,
FMC1, SCYL1, TMEM9B, TNNI3, ZMYND8, ST6GALNAC4, ACSL4, PGAP4, SMTNL2, NCOA7, ARMH4, B3GNT8, OSBPL9, HDAC3, NOC3L, NAB1, MAB21L2, ASPNAT, BIRC5, AMIGO1, CLSPN, EFR3B, BSG, EMC9, THUMPD1,
EGF, SIAH2, SPAG1, ENDOD1, PIK3R4, TIMM50, METTL18, NLRX1, BEX3, CCDC18, REEP5, TMEM79, PRKDC, SMS, EMC10, ATP6V0C, SGCG, KIFC2, DYNLRB1, TAF4, MAB21L3, KLK3, ARHGEF12, ARL9, PICALM,
DAZAP2, NKAIN3, XXYLT1, DENND4B, PAGR1, FNDC11, DNAJA2, NFYC, STAT1, CDC42EP5, ACTN4, CCNB2, SPRY1, NEFL, DAP3, GALNT16, LARS2, RNF208, GLTP, MFSD6L, GPRC5B, ABCF1, FAM168B, CORO1C, EFHD2,
ITFG1, HOXB13, GSTA3, PELI3, RABL2A, NDUFA12, NIT2, EXOSC3, TPD52L2, CD226, EPB41L5, UTRN, BCAN, STAC2, XPNPEP1, ALDH16A1, ARHGAP21, PSMD14, SLC38A4, CIMAP1D, ARR3, FBLN7, MCM3, GFPT2, GPR84,
HMGA1, PLA2G4A, EDDM3B, SEMA6D, GTPBP1, FSD1, SUCLG1, CYFIP2, RAD54L, CD46, COQ5, ADPRH, LAG3, NLRP6, PAFAH1B1, MPP4, GIN1, CYB561D2, ZNF384, WNT1, CHD2, MBTD1, DHX29, RHOG, PSMA5,
DBNL, PLK3, TOGARAM2, CNOT4, FBXL21P, NAA60, TRDMT1, CFAP58, OR13J1, VDR, MRPL45, CHRNE, HOXB5, LOX, DHRS7, MTCL3, NCS1, UBASH3A, CD164L2, SPRTN, TMEM171, MAPK1IP1L, OMA1, CARHSP1, FAHD1,
A1BG, UHRF1, GTF2E1, PRRT3, ETNK2, DND1, RNF14, MIGA1, SNPH, MPND, MAPK9, MRPL43, MEPCE, MREG, PDE8A, ADAMDEC1, PHLDB2, LIAS, TRMT10A, GNMT, FANCD2OS, CBX8, IL12RB1, HES7, TAS1R1,
MARCO, RIOX2, DDAH2, USP21, DGUOK, SULT1C3, SOCS5, BRI3BP, H3C15, RASSF2, GTPBP2, CELA1, PJA1, PNPLA2, TRIM27, TMUB1, RGP1, CFAP68, ARF5, NDUFV2, TP53RK, FASTKD5, CUEDC2, NEU2, TMEM209,
SLC6A12, DDHD1, ABHD14B, CREG2, ATP5F1A, PDLIM2, ACADM, ABHD4, FNDC8, HIGD1B, G2E3, SHROOM1, ISG15, RNF130, SAV1, TRMT6, DPF2, APBB1, TMEM161B, LRFN3, SDHA, LIPH, PIGF, PARVG, EIF1AY,
FARS2, ZDHHC12, HOXD9, FAM193A, KTI12, ENO1, MRPL48, WFDC8, ALPK3, EP400, HSPA14, COL18A1, ZNF217, TESK1, LOC102723899, HOXA4, EIF2S1, OR56A4, SLC3A2, RNF170, DNAJC21, IL22RA1, PACSIN1, QRFP, SYAP1,
SLC16A7, PTPRS, HSD17B7, ARPC1A, GNL1, MEST, FRRS1, RPP21, RPS24, TUBA3E, OMG, CD86, HDLBP, USO1, KANSL1, PLSCR3, LITAF, TEX11, G6PC1, RSU1, RORC, TRAF7, MPDU1, CPA1, PSMD1,
TRAF5, PUS7L, OXA1L, KLF7, AIMP2, YPEL4, A1CF, NDST4, VPS4A, OCM, CENPN, ARHGAP17, MRGPRX1, PTPN22, NFATC1, FOLR2, TEX2, MAPRE3, PRR5, TIMM13, MZT2A, ZNF706, STX16, RIOK1, RAB39A,
CCDC6, PACRGL, ELOC, RARA, C3orf52, SMPD2, MTMR9, PTGES3L, CCS, ZG16, DIXDC1, PDGFD, RNASE1, ABCC12, GPN2, APC, PCBP3, UXT, AURKB, STKLD1, MYO6, SCAMP5, STXBP5L, DEPTOR, MASP2,
ADAMTS2, FTH1, PTTG1IP, SLC35B2, CYP11A1, DUS1L, RALA, CDK2AP1, IRX1, ZBP1, DHRS11, ZNF263, CHAD, KDM4B, ZNF521, GCGR, TAS2R46, MROH7, CCSER1, AARSD1, HOMER2, DAXX, SLC4A3, ESRP2, ELF4,
LIF, AGAP1, NANS, EMP3, TMEM125, JADE1, DNLZ, KATNBL1, METAP1D, DNAAF6, MRAP2, CXCR2, LAPTM4A, NEK5, PLET1, DAAM2, SLA, PLEKHF2, FBLIM1, IL2RB, IL13RA1, EZH1, ZFYVE9, C19orf47, INPP5F,
MKRN1, CTF1, SEMA7A, GLMP, ITIH5, TMEM38B, CBR1, QPRT, MPZL2, HYAL1, PFDN4, TNN, GSX2, FBP2, AMACR, CRABP2, TTC9C, FRG1, MSS51, MED31, PLA1A, RFC4, PLK1, SLC67A1, ERP44,
MMP3, INTS8, METTL24, TRDN, BEND3, DAZ2, TCTA, UQCRC2, ABHD14A, ZBTB18, RWDD2B, NAA25, TBC1D9B, KLHL42, RBM4B, DAPL1, MRPS5, ZMPSTE24, CLTB, RAN, STAMBPL1, ALDH1L2, BIRC3, RNASEH2A, KAT8,
GPT, RBM17, SLC45A3, RAB11FIP5, OXGR1, RTEL1, POGLUT2, PIK3C3, PABPC5, ASB13, POPDC3, SFXN3, WEE2, ZNG1A, ZFAND2A, CEACAM19, IL17RB, ODF2L, RIN2, INSL5, ADI1, PLA2G2C, CCDC39, FOXD4, ARL5A,
D2HGDH, PPOX, SLC38A1, RLBP1, DPPA4, EFHD1, TPPP3, GYS1, TOMM22, SLC17A2, TMEM248, CDKAL1, NAA80, PCDHA2, OLFML1, HOXC4, TRIM39, TEFM, DNAJB12, ODF4, POLD2, FBXO17, MRPL12, SLU7, SEC24A,
KCNG2, GP2, PARP2, RNF152, RUBCNL, YIPF1, AGFG2, USP50, FANK1, OR52D1, TBC1D4, NFAM1, NCOA2, SLC28A2, PANK4, CHCHD10, RBBP8, BEND5, PHTF2, EIF4ENIF1, TYW3, GFAP, RGS1, PRSS42P, SIRT3,
ADM, GOLPH3L, CLCA1, HMGCS2, MGST3, SBNO2, FAM199X, VAMP1, COX7B, SMG9, CSRNP1, PGM2, PRKCE, SBK3, ANK1, PLEKHF1, PDZK1IP1, MOSPD1, PTDSS2, EMG1, CMKLR2, NOL6, CARNS1, ISCA1, ZNF622,
GNAT2, CLCC1, FEZ2, EARS2, NDUFA5, PANX3, PPP6R2, ORC3, SUCLA2, ATP5IF1, MTRES1, RNF19B, PLCB3, CFAP74, ARRDC1, HIPK1, C2orf42, HELQ, NLRP2, EFR3A, NSMCE1, DNAAF2, WDR46, ADAT2, C19orf53,
ZNF358, RPS27A, SERPINA1, JUND, NFKBIE, DNA2, KCTD5, UTF1, REEP3, SLC9A8, RNF144A, CACNA1C, NLRP5, NACA, EIPR1, ELAVL1, SLC33A1, GSS, ART4, TTBK1, TSC2, IFNG, TEX55, WDR72, ZDHHC21,
CNN1, DLL1, ERGIC1, RPL13A, ANAPC4, HSF2, HAUS4, HGD, UBE2Q2, PABPC4, CRIP1, TMEM190, COPG2, ALLC, RANBP1, RASGEF1B, RNF185, HCK, TMEM53, RPP40, PDIK1L, SERP1, SLC30A9, INTS12, CA14,
POLR2B, CTSK, HIP1, TUT1, OVCH2, ARF6, HDAC5, MIOX, GMPS, RFX7, TXNDC11, CAPN9, VWA5A, PSMC2, CYP4F22, TMPRSS11D, ZNF275, ALKBH3, UGT1A3, RASSF6, PLCD1, INHBC, TMLHE, ARHGEF2, ATP5PD,
GPC6, CRTAP, MOGAT2, PRPF8, FAM76B, AZIN2, MUSTN1, DUOXA1, ATL3, GABARAP, ZNF598, LAIR1, PON3, CDC42EP1, EIF5A, USP16, MATN1, GFI1B, GPHA2, CRP, EFCAB11, DMAC2, ATG16L2, ELAVL2, TMEM50B,
AIF1L, RUSC1, CCL22, DNASE2, TADA2A, SLC35F6, NRBP1, MTHFD1L, TXNRD2, SART3, RAB27A, APBB2, MRPS31, RETN, HLA-DQA1, FCGR2B, COTL1, CTIF, UPF3B, UBA1, LCTL, CCDC92, NOL12, PLEKHM3, GDAP1L1,
TMEM67, OASL, CCDC8, ADGRD1, CLDN10, NPAS4, DENND2C, SLC9A3, LARP6, CINP, INTS9, ACHE, ARID1A, IGSF21, GDF9, METTL21A, GALM, NXPE3, OTOP2, ALG9, PPM1G, POLE3, HSD3B1, ENPP6, CCNE2,
OR52L1, ELOVL4, GOLGA7B, LRRC34, SYNJ2, ASF1B, LPXN, MMP11, ZNF354A, APLF, BBS5, ZMAT5, CLDN4, UBE2N, FSHB, PNPLA6, C8G, FZD6, KIF18A, ATP6V0E2, ACTN2, HMOX2, ATP10A, NFASC, ENTR1,
SERPINB1, SCOC, DEPDC7, FRS3, MIA2, NUDT1, STAB1, DDI2, LMBR1L, CASTOR1, TCEA3, CEP41, STEAP4, DPYSL4, P2RY13, PSAPL1, MAP3K20, UNC119, TLE2, KLHDC8B, EDEM1, CDC73, THBD, MAFG, ADRB2,
NIPSNAP3A, USP49, MYC, SPRYD7, KCNE3, NFIL3, ZNF143, CYP1B1, SERPINA10, TMEM218, AOX1, NAT1, SERPING1, RNF222, PDPK1, ESPL1, PNPLA7, TOMM6, EPS15L1, FAM167B, HCAR2, SNX11, IL1R2, ATP6V0A4, GHRHR,
F3, PPP2R5B, CPAP, GET4, FGB, FIBP, CYTH2, BTK, AADAT, DNAJB14, VPS26B, METTL14, SLC51A, CEP290, CGAS, DPH6, TMEM185B, G3BP1, SLC25A31, TRIM2, FZD9, GPHB5, MANBAL, DNAJC24, LILRB3,
ADRA2C, TCF20, AVPI1, LGR6, SLC5A2, SNRNP48, TDRD3, KIAA1614, FJX1, SYN3

Low expression (467):
RDH11, BCOR, SLC26A9, SLC38A5, NR4A3, CDC6, FDXACB1, S100A13, CAMK1, PAWR, IL7R, PCDHGB1, STAG3, RAB3C, LYPD5, VANGL1, GDPD2, EGFLAM, RIMS3, NECAB1, PWWP3B, RAB39B, TBC1D16, CUX2, CHST11,
TET1, CNTN4, GPBP1, CTSC, DYNLT1, SHISA7, SAXO6, KIF26A, ZKSCAN5, JADE3, CPNE7, MAN1A1, ASIC2, CADPS2, MCAT, MGME1, PSIP1, TOX, RAPH1, FKBP5, DNAH1, GNAI1, PTPRK, MPP7, UBTD1,
NEK6, PRRG2, HEXA, APEX1, GSTK1, ACAP3, LIAT1, OPTC, POSTN, SEMA4C, CALU, HERC6, DRP2, TNC, KIF3A, SCUBE2, PRAG1, VPS37D, E2F5, PCDH17, RNFT1, GALNT13, MAN2B2, AJAP1, VIP,
SIM1, TOB1, LEPR, AFF1, GPC5, IL1RAP, ARV1, CLSTN2, SLITRK4, RILPL2, FAM151B, HINT3, PLXDC2, PCDHGB6, HHEX, MORF4L2, DUSP11, WASF3, GRID2, MRAS, NALF1, GRIA2, GLIPR1L2, MEFV, MROH9,
FXYD6, SPOP, MYCT1, ODAD2, ZNF91, KHDRBS1, IQCE, TMEM167B, MED9, VRK1, PTPN9, SEC24D, MN1, PCDH20, GABRG2, CHMP6, ZBTB37, ASAH1, HRH3, SLC35B4, BRCC3, GRIA1, TTLL8, XAB2, NUDT2,
DLG2, ITGB7, NQO1, CNBP, PCDHGB5, SPOCK3, CLRN1, ADGRA1, PSME2, FAM114A2, PDE7B, SAMD14, PREX2, RUMY1, TRMT13, CLEC12B, SHROOM4, PHF14, ASTN1, GIPR, SRA1, PCDHGA9, CHRNA3, RASEF, SHISAL1,
ATP6V0B, FAM174A, TM4SF1, GRIA3, SIRPA, UGT1A1, LRRTM3, PPP1R11, HDDC3, CALB1, TJP1, CLIC1, SRSF7, SLC16A2, PPP1R17, ANKS1A, CDC27, ZDHHC1, TMEM86B, SLC2A2, CA11, GIGYF1, RAB11FIP4, FAM228B, KIF20A,
ELFN1, H2AC4, DKK3, ZNF729, SLITRK1, STRN4, GPM6A, RAB12, POLR1F, SYNPO2L, TMUB2, GFOD2, KRT1, MAN2B1, NECAB3, ADGRL1, CATSPERD, EPB41L4B, GABBR1, CACNG2, NTM, TM9SF2, ZMAT1, NLGN2, TLK2,
GALNT14, RAB28, KLHL30, LRATD1, JPH4, BMPR1A, BRD10, ARRB2, GABRA2, FADS2, HPCA, ARHGDIB, SNRNP40, LOC100129520, KIRREL1, COA5, PIM2, SUSD4, JSRP1, HSDL1, RUNDC3B, CEP68, GRID1, MICAL2, HNRNPM,
TIPARP, QPCTL, NCAN, ZNF502, FMN2, NAAA, SLC35D3, SERP2, RHPN2, SEMA6B, DZIP1L, HMCN1, THSD7B, KRT16, INPP5D, NOG, TMEM63C, LUC7L2, LASP1, GAD1, CMIP, FOXC1, ADCY2, LHX9, VWA5B1,
CIITA, SOX2, LGR4, STK32C, PPP1R16B, LY6H, ADAP2, RGS13, LIMD2, PEX2, SLC41A1, TMEM91, FBXL9P, PANX1, BAG4, TENT4B, ELP6, POLA2, HEXD, ADAM32, TRRAP, CD200R1L, ELMO2, LOC646862, TCERG1L,
STRA8, H2BC17, CPB2, CTNNA2, DDX17, SRRM4, NIPA2, ESR2, CTNND2, GRPEL2, FBXL3, TRAPPC6A, UBE2E1, SERPINE2, ADAM2, ACTN1, BRINP2, SMARCC1, TRPC3, REV3L, DEUP1, KMT2A, MRPS24, TSSK2, ZNF804A,
SPRY4, FXYD7, ATXN2, WWC2, CLMN, ID1, TRIM35, MGAT4C, GALNT6, PTGES, PCDHGC4, SHC2, FAM111A, PCGF2, ERBIN, OPRK1, CRYBB3, LRRC4C, GNS, ATF1, H2BW2, SRSF10, LRFN2, CDH24, FUT9,
HACD2, HSPA5, SLC25A27, ST8SIA6, PGM2L1, GPI, PITPNM2, TECR, TIMM44, QSOX2, COG7, RAD23B, CHML, TBX4, DDX42, HTRA4, PTPRG, EID1, KANSL3, SLC12A5, TH, SYNE4, FAM107A, MALT1, TMEM11,
OR1L8, ZKSCAN2, SRP72, B9D1, MYDGF, ZNF483, MALSU1, SLC35C1, NKTR, THSD7A, SHPRH, CD2AP, SPA17, TNRC18, LYPD8, RNF169, AP1S2, CACNA1S, PHAX, HYOU1, FAM229B, GUF1, ANKRD45, TRIM65, ASXL2,
MTCH1, CLDN18, LHPP, INPPL1, CLCN3, CDK13, CDH4, MGAT4A, PIK3R2, AZI2, C11orf97, CSRNP3, RPE65, AP4S1, ZNF664, SHISA6, AMPD1, TMEM163, GATC, GEMIN8, DNAJC12, CNPPD1, TMEM64, FBH1, DDAH1,
NPPC, GALR3, GIPC1, TPI1, FBXO22, PCDHGA8, DOCK4, CPNE4, ADAM7, PNISR, HSD17B4, SLC25A18, PPFIBP1, SYNGAP1, ELOVL7, CYP46A1, CDCA2, IRX6, IP6K1, ASIC1, ZNF365, CYB561, STOX2, NOP14, CDH2,
ARHGEF11, ARHGAP44, DDX50, PAPOLB, NET1, IRAG2, WNT5B, RFC1, AQP1, RNF217, STAC, TIMM23, GPR26, WDR44, SFRP5, IRS2, MET, OPHN1, NOL4, SCML4, GPATCH2, FSTL4, GAD2, PLXNA1, CD8A,
CFAP44, GPSM1, RADX, PCDHGA7, PCDHGA5, HNRNPH3, HDAC2, MAMDC2, NCAM2, SYT14, SIK2, LRRC3B, NUP160, COCH, TMEM131, CHRNA7, BMPER

Gene list: r4 part of medial pontine nuclei
